Transcription factor: ZNF296 (zinc finger protein 296)
Species: Homo sapiens
Database: ChEA3 tissue library, osteoblast
Content: genes co-expressed with the factor in samples of this tissue

Co-expressed genes (300):
TRIM21, MED16, PPP5C, KB-1396H2.2, HDAC1, ACD, TELO2, SHKBP1, KLF16, ADAT3, GTPBP1, PRPF6, TRIM14, PMEL, LAP3P2, SF3A2, MX1, H1-10, RANGAP1, CYP2S1, TAF6L, U2AF2, JMJD7, CDCA4, KIF4B,
DDX28, DCAF15, RAP1GAP2, POLD1, KCNAB3, PCIF1, GRB7, PSME2P2, CNP, ETNK2, TMEM222, MAEA, ABT1, SLX1B, HES7, TOR4A, BORCS8-MEF2B, CLUH, UNC45A, NRGN, ADAM8, NAGS, TOE1, NOC4L, SUV39H1,
HAUS5, MAP3K11, UNK, EIF4A3, SDHA, NUP85, RP11-5P18.10, PTBP1, SDC1, CITED4, IRAK2, VGF, BAG6, MCM5, RANBP3, TRIM28, UQCRFS1P1, UBE2SP1, RP11-137J7.3, INO80E, AC009133.22, HMGA1, OAS3, PEX14, HASPIN,
CXXC1, PARP4P1, UBE2I, AAMP, TRAF7, USP18, PLEK2, TAB1, FCMR, HNRNPL, RBM42, TUFM, CPNE1, SLC25A1, PPIAP9, RPS3AP49, EEFSEC, MCM7, PTMA, MRPS2, PPIF, MAMSTR, KHSRP, IRF9, OGFR,
DNAJA3, GEMIN4, RP11-435F17.1, NMT1, CMPK2, RP11-889L3.4, DDX23, DNM1, SYMPK, UQCRC1, SLC4A11, GMPR, LIG1, ELAC2, MCM2, TBL3, CSF3, USP11, YJU2, CMTR1, TRAP1, PKM, SHISA5, EHD4, HDGF,
SAP30BP, EFNA1, RTL8A, COPS6, NRM, CAMK1G, NOB1, THEM6, RPS7P4, ARAP3, BTBD10P1, RAB34, TRAF2, GCK, CNPY3, ITPRIPL1, SMARCB1, IL4I1, EIF1AXP1, SPINDOC, TAP1, GRWD1, PLSCR1, MOV10, PROB1,
DDX56, TMEM201, BRAT1, TNIP1, GTPBP6, GOT2, PANK4, PRMT1, PRELID1P1, FGF20, QARS, NFKB2, TMEM39B, SFN, GPS1, DHX30, DEFA9P, HMGN2P41, FOXP4, IFIT1, APEX2, CFAP144, CD83, DHPS, NPRL2,
E2F4, SUPT16HP1, AGPAT2, NDUFV1, IER2, CNOT3, PMPCA, FOXA3, PRPF19, IFRD2, PPP1CA, PCBP1, EIF4A1P2, SIPA1, DDX39A, SP110, FLOT1, TRIP10, PRKAR1B, NELFA, FAM167A, PMF1-BGLAP, POLDIP3, ADPRS, FAM131C,
HSD17B8, PUF60, RPS3AP5, PRPF31, NXT1, CTD-2576F9.1, PKMYT1, TOR2A, CDC25B, MAP4K2, RP11-80H5.5, AC011043.2, AC011841.1, SLC25A28, LY6E, FANCG, COASY, FOXE1, MEN1, GLOD4, PRKCQ, TMCO6, UBB, NFYC, LCE1F,
PML, C10orf95, EIF4A1P10, MT1A, CAND2, ATP6V0C, HNRNPA1P12, UNG, RPUSD1, CCDC86, PITPNM1, GTF2H4, CXCL3, MICB, CREB3L4, UBE2L6, XAB2, NELFB, RP11-350E12.5, THOP1, RUVBL2, ZNF414, EFHD2, HERC6, MSMP,
DEFA8P, HSP90AB2P, WDR18, SH3BP1, SCAF1, SDHAP3, DNM2, CCL8, DEFA11P, IFIT3, RBM4, PIM2, HSPBP1, RECQL4, AC006539.2, OAS2, TMEM102, BRME1, CLDN5, INTS11, SPATC1L, EFTUD2, POLRMT, GTF3C5, MRPL49,
CCND3, DLST, CDCA7L, ZFYVE19, CPXM1, MACROH2A1, CAPSL, RPS6KA4, NSFL1C, CANT1, EIF4A1, VPS72, MX2, C1QTNF2, GRK6, KCTD14, MCRS1, NAT14, IL1A, FARSA, TUBB4A, RSAD2, EED, ART5, PFAS
